Gene set: endochondral bone
Species: Homo sapiens
Database: Harmonizome dataset TISSUES Text-mining Tissue Protein Expression Evidence Scores
Description: Refers to skeletal elements which are formed in cartilage and which later ossify. Also called replacement bone because it gradually replaces the pre-existing cartilage. (BRENDA Tissue and Enzyme Source Ontology, BTO_0002157)
Set type: tissue
Association: protein-tissue associations from automated text-mining of biomedical literature
Measurement: association by text-mining

Genes (316):
IHH, PTHLH, RUNX2, SOX9, COL10A1, BMP3, BMP2, CNMD, COL2A1, ACAN, PTH, FGFR3, FOXI1, BMP7, MMP13, ALPL, ALPG, ALPP, BGLAP, SP7, SOX3, TGFB1, LIN28A, BMP4, COL9A2,
SPP1, PKDCC, BMP6, COL11A2P1, PTH1R, PTCH1, ACVR1, FGF3, EXT2, SIX1, COL11A2, SOX6, DYM, DSEL, GDF2, EYA1, ECM1, SOX5, EXT1, HIF1A, HOXD4, FGF1, SLC26A2, FGF8, ACP3,
SHH, DLX3, MMP9, LRR1, SIX4, CBFB, MSX1, PAX3, IGF1, GLI3, NOG, GLI1, SMAD5, FOXI2, COL27A1, NEUROG2, SMAD6, NPPC, WDR5, TNMD, PAX8, LIN52, PHOX2A, PAX2, LIN37,
HOXA3, IBSP, SPARC, GDF10, RPL31, DCUN1D1, BMP1, GLI2, OGN, LIN54, NEUROG1, FGFR2, COL9A1, CDH7, RUNX3, STC2, CILP2, GNG12, TRAPPC2, VHL, MATN3, CYP27B1, CDH19, SMO, MSX2,
COL1A1, NELL1, ADAMTS7, FZD9, ENPP1, FLT1, HOXA1, STOX1, FKBP1C, MIA, EVC2, VEGFA, PRG4, MNX1, CHKB, PCNP, SMAD7, BMP8B, SMAD9, HDAC4, HAPLN1, NEUROD1, GOLM1, FRY, MATN4,
SLC20A2, GDF5, FOXN3, BMP5, CAMK1D, HOXA2, MGP, AXIN2, TGFB2, C11orf58, ZBTB25, EYA4, COMP, ITM2A, COL1A2, TNFSF11, NEO1, FGF22, STC1, SRY, DKK1, KDR, RUNX1, DLX5, FGFR4,
HOXB1, GLB1, FGF18, TBX15, IRX4, LOXL4, TNFRSF11B, MEF2C, DNPEP, PAPSS2, COL9A3, FN1, PLAC8, SOST, ARID1B, ANKH, ACVR2A, LIN9, AGAP2, PRELP, CTSK, ELMO1, ARSL, ANGPTL7, CREB1,
CDC34, FGFRL1, TBX3, SOSTDC1, CCN2, EVC, TGFBR2, OFD1, RPL29, TGFB3, CASR, FGF19, CAMK1, SOX13, GPC4, FZD1, NFYB, SERPINH1, LRP5, SHOX2, FMOD, DOCK5, FRZB, DLL1, RXRG,
EYA2, NPR2, FGF2, H4C1, H4C5, H4C6, H4C4, H4C3, H4C12, H4C2, H4C15, H4C11, H4C8, H4C9, H4C14, SPON1, H4C16, H4C13, HSPG2, SULF2, RBBP4, LIMK2, PRKG2, CMAS, FSTL1,
HMGA2, SOX2, CHRD, FGFR1, CCN6, SUFU, COL6A3, HNF4A, GDF7, HDAC3, LECT2, IFT88, FZD8, TRPS1, PTPRG, BMPR1A, MT1E, ACP5, FZD10, VAMP8, ATF6, PLXND1, P2RX3, TWIST1, MMEL1,
HEBP1, HOXB5, ALDH1A2, IMMT, MYRF, HOXB4, FZD7, FZD2, METTL13, ZIC1, CES1, ROBO2, GMNN, PITX2, FZD4, TBX2, GFRA1, RET, PITX3, PAX9, TRPV1, BTG2, GREM2, POU4F1, SPRY1,
PAX6, TOB1, NGF, GATA3, PRKAR1A, EPHB3, EPHA2, P2RX2, BDNF, EPHA4, SOX10, ADAM10, TRPA1, GDNF, MTRR, IGFBP1, ATP6V0A1, NTRK2, PRKG1, VEGFD, MYOD1, ASPH, FAT1, VAPA, NME3,
NME4, G6PD, GADD45B, B3GAT1, HOXD9, NPR3, CHAT, ASCL1, EDN1, DLK1, FOXP2, GATA2, ITGA5, IARS1, MYB, TYRO3
